Organism: Xenopus tropicalis
Source: Gene Ontology annotations
Aspect: biological process
Evidence codes: IBA biological aspect of ancestor

Genes annotated directly (1):
- cfap69 (cilia and flagella associated protein 69): involved in, IBA

GO term: olfactory behavior
The behavior of an organism in response to an odor.
Identifier: GO:0042048
Synonyms: behavioral response to scent; behavioral response to smell; behavioural response to odour; behavioural response to scent; behavioural response to smell; olfactory behaviour
Parent terms: is a chemosensory behavior
